Gene set: dorsolateral part of Lat
Species: Mus musculus
Database: Enrichr library Allen Brain Atlas
Set type: genes expressed above or below the brain average in a brain structure
Resource: http://www.brain-map.org/

Up-regulated or higher (301):
A4gnt, Aadacl4, Abca13, Abcb10, Abtb2, Ackr5, Adam2, Adamts16, Adck2, Adgrf2, Agpat2, Agtr2, Ahr, Alkbh4, Als2, Ambn, AMELY, Ankrd22, Ankrd53, Ankrd60, Antxrl, Anxa9, Apex2, Apold1, Appl2,
Arhgap5, Arhgef37, Arl13a, Armc7, Asb2, Asph, Astn2, Atp2a3, Atp4a, Atxn7l1, Baz2b, Bdkrb1, Bhlha9, Bmp8a, Bpifa2, Bpifb2, Btg1, Btnl9, C14ORF159, C1ORF116, C1ORF21, C2ORF73, C3ORF18, C8b, C8ORF76,
C9ORF131, C9ORF9, Ca7, Cadm3, Card6, Card9, Casq2, Cbln1, Cbln3, Ccdc14, Ccdc17, Ccdc63, Ccdc85a, Ccr5, Cd28, Cd300a, Cd300c, Cdc37, Cdc42ep4, Cdh15, Cep295nl, Cep76, Ces4a, Cfap263, Chd7,
Cherp, Chn2, Chst14, Clec16a, Clec4n, Cnksr3, Cntfr, Col18a1, Corin, Cox4i2, Dnm3, Dntt, Dpf3, Dpy19l2, Dusp10, Dusp5, Efnb1, En2, Epha2, Esam, Esrrb, Exph5, F9, Fam107a, Fam107b,
Fam91a1, Fbxw8, Fem1c, Fndc8, Foxh1, Garin1b, Gdf10, Gja5, Glod5, Gltpd2, Gng13, Gng5, Gpr156, Gprc5c, Grid2, Grin2c, H4c16, Hbegf, Hhatl, Hinfp, Hoxb9, Hoxd8, Icmt, Igf2bp2, Ino80c,
Inpp5e, Irak4, Isx, Itih2, Itpripl2, Jpt2, Kcnj12, Kcnk10, Kdm6a, KIAA0247, KIAA2026, Kif16b, Kirrel3, Krt28, Krt4, Lgr6, Lhx1, LOC100507656, Lrrc18, Lrrc8a, Ly6g6c, Mad2l1bp, Mageh1, Marchf3, Marchf4,
Mars2, Max, Metrn, Mmp24, Mmp20, Mmrn2, Mpp7, Mrgprd, Mrpl1, Ms4a1, Ms4a2, Mtus1, Muc6, Mybpc1, Myom2, Mzt1, Naa30, Nbr1, Ndp, Neurod1, Nfe2, Nipal4, Nkain4, Nme8, Nobox,
Nr0b1, Nrm, Nrn1l, Nsl1, Nup37, Or1m1, Or4d6, Or51b6, Or51s1, Or8i2, Otog, P2ry6, Pals1, Pcdhgb7, Pcp2, Pcsk6, Peds1, Pelp1, Pgm3, Pim1, Pitpnm1, Pla2g2e, Plaat1, Plag1, Plekhg6,
Pnpla3, Pou3f4, Prelid2, Prkd1, Prom2, Prpf4, Prr15, Psd2, Pth1r, Ptprm, Pycr1, Qrfp, Rab5c, Rac2, Rai2, Rbm39, Rbmx, Rdh11, Renbp, Rftn2, Rgl3, Rhbg, Rhpn2, Rps6ka1, Rpusd4,
Rtel1, Saxo2, Scarf1, Scyl3, Selenon, Serpina5, Serpina9, Serpinb9, Serpini2, Wbp4, Slc1a6, Slc22a4, Slc2a10, Slc31a1, Slc4a4, Rft1, Slc9a3, Smc1b, Snai1, Snrk, Snx5, Sp110, Spatc1, Specc1, Sprr3,
Sspo, St3gal2, Stap2, Steap4, Stk17b, Stk36, Styk1, Suv39h2, Synrg, Taf5, Taf7l, Tas2r131, Tbx10, Tdrd9, Tead1, Tekt4, Tex13a, Tfap4, Tigd5, Timp4, Tjp2, Tmem154, Tmem177, Tmem186, Tmem91,
Tnfsf13b, Tnmd, Tor3a, Treml2, Trim14, Trim17, Trpc3, Tsnaxip1, Ttf2, Ube2v2, Unc13d, Usp25, Vwc2, Wdr36, Wnt3, Xcr1, Xkr8, Yipf6, Zbtb46, Zfp354c, Zfp36l1, Zfp687, Zic1, Zic2, ZNF658,
ZNF717

Down-regulated or lower (300):
Aarsd1, Dcc, Actn2, Aff4, Agl, Agpat1, Alkbh3, Amhr2, Angptl3, Ankrd49, Anpep, Hap1, Aplnr, Arhgdia, Arl16, Arnt2, Arpc3, Arvcf, Atg9b, Atp6v1e1, Atp8a1, Axin1, B4galnt2, Baiap3, Bdnf,
Bin1, Birc6, Bmp10, Brd3, Brd8, Bzw1, C10ORF2, C11ORF57, C12ORF57, C19ORF53, C1galt1c1, Ca12, Cacna1e, Cacna2d1, Cartpt, Cbln2, Cd180, Cd80, Cdc14a, Cdh13, Cdkn2c, Cdo1, Cenpm, Cer1, Cftr,
Chaf1b, Clcc1, Cnn2, Cntn5, Cntnap4, Col6a2, Cpne6, Cpsf2, Cpvl, Cpxm1, Crhbp, Cyb561d2, Cyb5d1, Dapk1, Dcp1b, Ddx39b, Dkk3, Dmwd, Dock6, Donson, Dpysl2, Dusp7, Dydc1, Eaf2, Ebi3,
Edn2, Eef1a1, Egfl7, Egr1, Eif3h, Entpd1, Erp44, Esd, Exosc5, Fam171b, Farp2, Fbxo25, Fbxw11, Fcf1, Fcgr2b, Fcna, Fcrl5, Fgf16, Fmo1, Foxa3, Ftmt, Fzd6, Fzr1, Gabra2, Gabrg3,
Gabrq, Galnt14, Galntl6, Galr1, Gc, Gdf3, Gdpd3, Gjb3, Gk2, Gmpr, Gngt1, Gps1, Gpx3, Grin3a, Ngb, Gys2, Hdgfl2, Hdgfl3, Helt, Herc1, Hjv, Hspa2, Htatip2, Htr1a, Htt,
Ica1l, Idh1, Ift172, Igfbp1, Il1rn, Irag1, Jpt1, Kbtbd4, Kcnb1, Kcnh8, Kcnj2, Kdm4c, Lman1l, Lmna, Lmod3, Lratd1, Lratd2, Lrrc42, Lrrc55, Lrrc7, Lrrtm2, Ly6h, Lypd6, Magt1, Map6d1,
Matk, Mboat7, Megf8, Meox2, Mest, Mmp7, Mospd3, Mrpl50, Mtch1, Mtmr10, Mvk, Mycbp2, Mycbpap, N4bp1, Naca, Nck2, Necab2, Neil1, Neto1, Nfkb2, Nfrkb, Nme5, Noc3l, Npb, Nup205,
Nxph1, Olfm2, Oprm1, Or11h6, Or4k5, Or6f1, P2ry12, Pamr1, Papln, Parvg, Pcca, Pcdh19, Pcdha7, Pdcl2, Pde1a, Pde4b, Pdpk1, Pgam1, Pgrmc1, Pilra, Pitx1, Pla1a, Plpp2, Pnlip, Ppp1r1a,
Prrc2b, Psd, Psme1, Ptgs2, Ptp4a3, Rab2a, Rab40b, Rabif, Rasgrp2, Rbm34, Rcn1, Rfc3, Rnase9, Rnf152, Rnf180, Rpf2, Rpl24, Rpl27a, Rpl35a, Rps11, Rps14, Rps16, Rps21, Rps23, Rtl1,
Rxfp3, S100a10, S100pbp, Scn2a, Scn3b, Sdf4, Senp7, Set, Sigirr, Sim2, Slamf1, Slc22a17, Slc23a1, Slc25a15, Slc30a1, Slc33a2, Slc35f5, Smurf2, Sncaip, Spaca3, Spcs2, Sspn, St6galnac5, Stard3nl, Stard4,
Stmn1, Stx1a, Susd2, Tab2, Tacr1, Tapbp, Tapbpl, Tceal6, Tgds, Timp2, Tlr9, Tmem150a, Tmem176a, Tmem239, Tmem45b, Tmem50a, Tmem79, Tnfaip8l1, TNFRSF10A, Tppp, Trim63, Tro, Trp53bp1, Trub2, Tsc22d1,
Tssk4, Ttc7, Txndc12, Txndc17, Ube2q2, Ube3a, Uchl1, Uggt2, Usp11, Usp29, Usp39, Vamp5, Vgf, Vps11, Vps13c, Wdr27, Wdr6, Wrnip1, Zcchc18, Zdhhc11, Zfp503, Zfp647, Zfyve16, ZNF483, ZNF804B
